regulation of protein processing (GO:0070613)
Drosophila melanogaster, FlyEnrichr library GO Biological Process GeneRIF

Set type: genes linked to the term through PubMed papers that mention both

Genes (22):
fra shg sau cindr Rab8 Rab7 gcl Hsc70-4 N SAK ci ana2 tor Thor Actbeta Icmt hh Rab1 Cul3 dpp Cog7 eff
